microRNA set: Llgl1
Species: Mus musculus
Database: miEAA, miRTarBase mature

microRNAs (4):
mmu-miR-1927 mmu-miR-329-3p mmu-miR-362-3p mmu-miR-466q
